# clofenotane

Organism: Homo sapiens
Source: Probes & Drugs

Targets (8):
- TP53 (tumor protein p53): biochemical pActivity 4.5
- LEF: biochemical pActivity 5.2
- LMNA (lamin A/C): biochemical pActivity 6.3
- HIF1A (hypoxia inducible factor 1 subunit alpha): biochemical pActivity 4.1
- TDP1 (tyrosyl-DNA phosphodiesterase 1): biochemical pActivity 4.35
- AR (androgen receptor): biochemical pActivity 4.74
- HPGD (15-hydroxyprostaglandin dehydrogenase): biochemical pActivity 4.6
- TSHR (thyroid stimulating hormone receptor): biochemical pActivity 7.7
